# 7S RNA binding

Organism: Bos taurus
Source: Gene Ontology annotations
Aspect: molecular function
Evidence codes: IBA biological aspect of ancestor; IEA electronic annotation; ISS sequence or structural similarity

Binding to a 7S RNA, the RNA component of the signal recognition particle (SRP).

Genes annotated directly (6):
- SRP54 (signal recognition particle 54): enables, IEA; ISS; IBA
- SRP72 (signal recognition particle 72): enables, IEA; IBA
- SRP68 (signal recognition particle 68): enables, IEA
- SRP9 (signal recognition particle 9): enables, IEA
- SRP19 (signal recognition particle 19): enables, IEA; IBA
- SRP14 (signal recognition particle 14): enables, IEA

Identifier: GO:0008312
Parent terms: is a RNA binding
